# RP11-296A18.7

Organism: Homo sapiens
Source: miEAA, NPInter mature

microRNAs (1):
- hsa-miR-106a-3p
